# ZNF136 (zinc finger protein 136)

Organism: Homo sapiens
Source: ChEA3 tissue library, adipose
Content: genes co-expressed with the factor in samples of this tissue

Co-expressed genes (300):
THUMPD1, SENP6, CLASP2, ZNF441, DICER1, XRN1, SLK, CCDC186, TYW5, ZMYM6, SCAI, PKN2, ZNF708, DZIP3, PIKFYVE, CTD-2245F17.3, ZNF292, ZDHHC21, ELF2, NSD3, RELCH, BRAF, PUS10, ZNF354C, THAP6,
PIK3C2A, ZNF776, KRIT1, ZNF350, ANGEL2, TMEM106B, SAMD8, UBR3, PPIP5K2, ZNF33A, KANSL1L, ZNF736, BCLAF1, MAP3K2, ZNF431, POLK, GTPBP10, ZNF451, USP47, YTHDC2, PGGT1B, ZBTB44, ZNF75D, ATG2B, FHIP2A,
AHCTF1, ZNF280D, SPEF2, ALPK1, TTC21B, ATF2, DIS3, STAM2, ELK4, MKLN1, TOGARAM1, MCPH1, SCAF11, CAPS2, ZNF626, PEX1, ZNF107, PCM1, GPR155, ZNF558, ZNF24, AGTPBP1, BRWD3, MIS18BP1, APPBP2,
HCFC2, ZC3H11A, ZNF677, CCNT1, DNAJB14, ZNF12, SLC30A4, ZNF549, ZMYM5, ZNF621, SGK3, SMAD5, ZNF841, AKAP11, ZNF587, RB1CC1, MBTD1, TRMT10B, GOLGA4, ZNF780B, ITCH, ZNF529, ZNF197, AVL9, KLF3,
SLC35A3, PHF20L1, ICE1, ESYT2, TBL1XR1, INO80D, CEP162, DENND1B, SEC24B, YIPF6, RAB33B, TPR, SMAD4, ITSN2, RPS6KB1, RMND5A, GOLGB1, TASOR, PCF11, CD2AP, ZNF507, ZNF780A, CCNT2, CWF19L2, BDP1,
LIN54, ARID4A, BTAF1, ZNF440, ALG10B, MYSM1, ZKSCAN8, ZNF639, CXorf38, RABGAP1L, MDM4, ZFP14, ZNF347, SETX, FBXW7, KLHL24, PELI2, RAB3GAP2, CREBRF, TRDMT1, MON2, ZNF41, PTAR1, PIAS1, NPAT,
ZNF486, YAF2, ZNF615, SPAG9, N4BP2L2, ZNF487, SP1, ZDBF2, MLH3, BRWD1, DGKE, CCDC66, PLCB1, FRS2, BNIP2, ZNF84, LYRM7, EDRF1, CEP120, TTC3, DCP2, CCDC91, MCM9, FPGT-TNNI3K, ATP6V1C1,
ZNF264, USF3, ZNF555, ATAD2B, FOXN2, SENP7, ZNF614, SMC5, G2E3, SETD7, USP45, ZNF141, CDC27, USP13, ZNF160, DDX6, TCEANC2, RBSN, DMXL1, RMP64, KIDINS220, PPP6R3, PTPN4, XPO4, VPS13A,
EXOC8, ZNF606, APPL1, NR2C2, FBXO38, ZNF667, RIF1, ZNF148, CILK1, TMEM161B, DPP8, KATNBL1, CEP57, ZNF224, YES1, BTBD8, RFC1, GCC2, GCFC2, ANKIB1, NRIP1, TMED8, ZBTB34, ARID4B, HYCC2,
INTS2, FIGN, FAM117B, REV1, ZNF587B, CCSER2, ATF7IP2, LATS1, ATE1, QTRT2, ZSCAN30, CEP126, MAPK8, RNF170, TARBP1, RBMS3, ZNF644, ZFYVE16, PLEKHA5, SECISBP2, CYP2R1, DHX36, CARF, FOXJ3, SNTB2,
ZNF737, PHF3, SLC26A2, LTN1, NCOA7, ZNF7, EPC1, KLHL28, ZNF611, SPG11, METTL14, XIAP, OGA, TRAF6, ZBTB1, TAPT1, WDR17, NKTR, KRR1, TADA2A, CDC73, PCMTD1, TRMT5, CEP44, DDHD1,
MINDY2, RNF180, CFAP44, ARPP19, ICE2, VIRMA, TENT2, RP11-632K20.7, ZZZ3, ZNF439, CEP135, ACBD5, DDX18, B4GALNT2, ARHGAP12, FNIP2, AK9, BLTP1, PIBF1, FGD4, LYST, UFL1, ODF2L, DIAPH2, DNAJC24
